GO term: caffeine oxidase activity
Species: Macaca mulatta
Database: Gene Ontology annotations
Description: Catalysis of the reaction: caffeine + O2 + 2 H+ + 2 e- = 1,3,7-trimethyluric acid + H2O.
Identifier: GO:0034875
Parent terms: is a oxidoreductase activity, acting on CH or CH2 groups, quinone or similar compound as acceptor
Aspect: molecular function
Evidence codes: IEA electronic annotation

Genes annotated directly (2):
- CYP2C18 (cytochrome P450 family 2 subfamily C member 18): enables, IEA
- CYP1A2 (cytochrome P450 family 1 subfamily A member 2): enables, IEA
